Organism: Bos taurus
Source: Gene Ontology annotations
Aspect: biological process
Evidence codes: IEA electronic annotation

Genes annotated directly (1):
- STRA6 (signaling receptor and transporter of retinol STRA6): involved in, IEA

GO term: nose morphogenesis
The process in which the anatomical structures of the nose are generated and organized. The nose is the specialized structure of the face that serves as the organ of the sense of smell and as part of the respiratory system. Includes the nasi externus (external nose) and cavitas nasi (nasal cavity).
Identifier: GO:0043585
Synonyms: nasus morphogenesis
Parent terms: is a sensory organ morphogenesis; part of nose development
